Scleroatonic muscular dystrophy
Homo sapiens, Enrichr library Rare Diseases AutoRIF Gene Lists

Set type: genes associated with a disease
Resource: https://amp.pharm.mssm.edu/geneshot/

Genes (28):
B3GALNT2, BECN1, BMAL1, C2, COL16A1, COL6A1, COL6A2, COL6A3, COL6A5, COL6A6, CRPPA, DMD, FBN1, GMPPB, KIT, LAMA2, LMNA, MAGOH, MAP1LC3B, MDC1, MTM1, POR, SCAI, SELENON, SMG1,
TGFB1, TGFBR1, TGFBR2
